Organism: Canis lupus familiaris
Source: Gene Ontology annotations
Aspect: molecular function
Evidence codes: IEA electronic annotation

Genes annotated directly: enables, IEA (4):
- APOA1 (apolipoprotein A1)
- APOE (apolipoprotein E)
- CD36 (CD36 molecule)
- CDH13 (cadherin 13)

Further genes annotated to more specific terms (13):
SORL1, COLEC12, GPIHBP1, APOA2, SAMD1, VLDLR, SCARF1, CRP, THBS1, STAB2, MSR1, STAB1, SCARB1

GO term: lipoprotein particle binding
Binding to a lipoprotein particle. A lipoprotein particle, also known as a lipoprotein, is a clathrate complex consisting of a lipid enwrapped in a protein host without covalent binding in such a way that the complex has a hydrophilic outer surface consisting of all the protein and the polar ends of any phospholipids.
Identifier: GO:0071813
Synonyms: plasma lipoprotein particle binding
Parent terms: is a protein-lipid complex binding
Child terms with annotated genes: high-density lipoprotein particle binding (3); low-density lipoprotein particle binding (12); very-low-density lipoprotein particle binding (1); chylomicron binding (1)
